Organism: Drosophila melanogaster
Source: Gene Ontology annotations
Aspect: cellular component
Evidence codes: IBA biological aspect of ancestor; IDA direct assay; IEA electronic annotation; ISS sequence or structural similarity

Genes annotated directly (19):
- Ack (Activated Cdc42 kinase): located in, IDA PMID:23562806; IEA
- AP-1-2beta (Adaptor Protein complex 1/2, beta subunit): located in, IDA PMID:19847956
- AP-1gamma (Adaptor Protein complex 1, gamma subunit): located in, IDA PMID:19847956
- AP-1mu (Adaptor Protein complex 1, mu subunit): located in, IDA PMID:19847956
- aux (auxilin): located in, IEA
- CG18659 (uncharacterized protein): located in, ISS; IEA
- CG4230 (uncharacterized protein): is active in, IBA
- CG8176 (uncharacterized protein): is active in, IBA
- Chc (Clathrin heavy chain): located in, IDA PMID:19847956
- Clc (Clathrin light chain): located in, IDA PMID:19847956
- dock (dreadlocks): located in, IDA PMID:23562806
- Gga (Golgi-localized, gamma-adaptin ear containing, ARF binding protein): located in, IDA PMID:19847956
- Hip1 (Huntingtin interacting protein 1): is active in, IBA
- lap (like-AP180): is active in, IBA | located in, IEA
- Lerp (lysosomal enzyme receptor protein): located in, IDA PMID:19847956
- lt (light): located in, IEA
- Sec5 (Secretory 5): located in, IDA PMID:15955846
- Vps16B (Vacuolar protein sorting 16B): located in, IEA
- Vti1a: located in, ISS

Further genes annotated to more specific terms (25):
- sp3 (spermathreecae)
- AP-2mu (Adaptor Protein complex 2, mu subunit)
- g (garnet)
- rb (ruby)
- Rab9D (Rab at 9D)
- yl (yolkless)
- BicD (Bicaudal D)
- Rab8 (Rab8)
- VAChT (Vesicular acetylcholine transporter)
- Rab9Fa (Rab at 9Fa)
- AP-2alpha (Adaptor Protein complex 2, alpha subunit)
- AP-1sigma (Adaptor Protein complex 1, sigma subunit)
- Rab9E (Rab at 9E)
- CG9132 (uncharacterized protein)
- lqf (liquid facets)
- Rab9Fb (Rab at 9Fb)
- AP-2sigma (Adaptor Protein complex 2, sigma subunit)
- lqfR (liquid facets-Related)
- rgn (regeneration)
- Afti (Aftiphilin)
- RabX2 (RabX2)
- stnB (stoned B)
- syd (sunday driver)
- Rab11 (Rab11)
- Rab9Db (Rab at 9Db)

GO term: clathrin-coated vesicle
A vesicle with a coat formed of clathrin connected to the membrane via one of the clathrin adaptor complexes.
Identifier: GO:0030136
Parent terms: is a coated vesicle
Child terms with annotated genes: trans-Golgi network transport vesicle (21); clathrin-coated vesicle membrane (19); clathrin-coated endocytic vesicle (9)
